Mesenchymal cell, Ovary
Homo sapiens, CellMarker 2.0

Cell Ontology: CL:0008019
Papers: Single cell sequencing reveals heterogeneity within ovarian cancer epithelium and cancer associated stromal cells. Gynecologic oncology 2017 (PMID 28111004)
Tissue: Ovary
Condition: normal

Marker genes (14):
- ACTA2 (actin alpha 2, smooth muscle): experiment (PMID 28111004)
- CD44 (CD44 molecule (IN blood group)): experiment (PMID 28111004)
- CDH2 (cadherin 2): experiment (PMID 28111004)
- FN1 (fibronectin 1): experiment (PMID 28111004)
- ITGA5 (integrin subunit alpha 5): experiment (PMID 28111004)
- MMP2 (matrix metallopeptidase 2): experiment (PMID 28111004)
- S100A4 (S100 calcium binding protein A4): experiment (PMID 28111004)
- SNAI2 (snail family transcriptional repressor 2): experiment (PMID 28111004)
- TNC (tenascin C): experiment (PMID 28111004)
- TWIST1 (twist family bHLH transcription factor 1): experiment (PMID 28111004)
- VIM (vimentin): experiment (PMID 28111004)
- WNT5A (Wnt family member 5A): experiment (PMID 28111004)
- ZEB1 (zinc finger E-box binding homeobox 1): experiment (PMID 28111004)
- ZEB2 (zinc finger E-box binding homeobox 2): experiment (PMID 28111004)
